Organism: Homo sapiens
Source: Rat Genome Database disease ontology annotations
Evidence codes: IAGP association of genotype and phenotype

Genes annotated directly (1):
- ITGA2 (integrin subunit alpha 2): IAGP from ClinVar; IAGP from ClinVar PMID:19500323

Disease: platelet-type bleeding disorder 9
A blood platelet disease characterized by autosomal dominant inheritance of mild thrombocytopenia, mild alpha-granue deficiency, defective platelet adhesion that has material basis in mutation in the ITGA2 gene on chromosome 5q11.2.
Identifier: DOID:0111045
Synonyms: BDPLT9; COLLAGEN PLATELET RECEPTOR DEFICIENCY; Glycoprotein IA Deficiency; GP IA deficiency
Parent terms: is a autosomal dominant disease; is a thrombocytopenia; is a blood platelet disease; is a Inherited Blood Coagulation Disease; is a Hemorrhage
